# autosomal dominant intellectual developmental disorder 75

Organism: Rattus norvegicus
Source: Rat Genome Database disease ontology annotations
Evidence codes: ISO sequence orthology

An autosomal dominant intellectual developmental disorder that has material basis in heterozygous mutation in the DHX9 gene on chromosome 1q25.

Genes annotated directly (1):
- Dhx9 (DExH-box helicase 9): ISO from OMIM; ISO from ClinVar PMID:25741868

Identifier: DOID:0061048
Synonyms: DHX9-RELATED DISORDER; MRD75
Parent terms: is a autosomal dominant intellectual developmental disorder
